Gene set: cellular metal ion homeostasis (GO:0006875)
Species: Danio rerio
Database: FishEnrichr library GO Biological Process 2018
Set type: genes annotated to a Gene Ontology biological process

Genes (51):
- atp13a3 (ATPase 13A3)
- slc8a1a (solute carrier family 8 member 1a)
- si:ch73-335m24
- wwox (WW domain containing oxidoreductase)
- slc24a4a (solute carrier family 24 member 4a)
- atp1b1a (ATPase Na+/K+ transporting subunit beta 1a)
- atp2b3b (ATPase plasma membrane Ca2+ transporting 3b)
- atp2b3a (ATPase plasma membrane Ca2+ transporting 3a)
- atp13a1 (ATPase 13A1)
- letmd1 (LETM1 domain containing 1)
- atp2b1a (ATPase plasma membrane Ca2+ transporting 1a)
- atp2c1 (ATPase secretory pathway Ca2+ transporting 1)
- slc24a4b (solute carrier family 24 member 4b)
- stim1b (stromal interaction molecule 1b)
- atp1b1b (ATPase Na+/K+ transporting subunit beta 1b)
- trpv4 (transient receptor potential cation channel, subfamily V, member 4)
- homer1b (homer scaffold protein 1b)
- atp2b4 (ATPase plasma membrane Ca2+ transporting 4)
- cax2 (cation/H+ exchanger protein 2)
- stim2a (tromal interaction molecule 2a)
- atp2a2b (ATPase sarcoplasmic/endoplasmic reticulum Ca2+ transporting 2b)
- tmem203 (transmembrane protein 203)
- atp1a1b (ATPase Na+/K+ transporting subunit alpha 1b)
- atp1b3b (ATPase Na+/K+ transporting subunit beta 3b)
- atp2b1b (ATPase plasma membrane Ca2+ transporting 1b)
- atp2a3 (ATPase sarcoplasmic/endoplasmic reticulum Ca2+ transporting 3)
- slc24a3 (solute carrier family 24 member 3)
- cax1 (cation/H+ exchanger protein 1)
- LOC571043
- slc24a2b (solute carrier family 24 member 2b)
- cav1 (caveolin 1)
- si:dkey-28b4
- atp1a3a (ATPase Na+/K+ transporting subunit alpha 3a)
- atp2a1l (ATPase sarcoplasmic/endoplasmic reticulum Ca2+ transporting 1, like)
- gprc6a (G protein-coupled receptor, class C, group 6, member A)
- slc24a1 (solute carrier family 24 member 1)
- stim2b (stromal interaction molecule 2b)
- pth1r (parathyroid hormone 1 receptor)
- stc1l (stanniocalcin 1, like)
- atp1a1a
- atp2a1 (ATPase sarcoplasmic/endoplasmic reticulum Ca2+ transporting 1)
- stim1a (stromal interaction molecule 1a)
- atp1b2b (ATPase Na+/K+ transporting subunit beta 2b)
- tmprss3a (transmembrane serine protease 3a)
- atp1a2a (ATPase Na+/K+ transporting subunit alpha 2a)
- atp2a2a (ATPase sarcoplasmic/endoplasmic reticulum Ca2+ transporting 2a)
- slc24a5 (solute carrier family 24 member 5)
- atp1b3a (ATPase Na+/K+ transporting subunit beta 3a)
- atp2b2 (ATPase plasma membrane Ca2+ transporting 2)
- atp6v1aa (ATPase H+ transporting V1 subunit Aa)
- atp1b2a (ATPase Na+/K+ transporting subunit beta 2a)
